Organism: Rattus norvegicus
Source: Gene Ontology annotations
Aspect: cellular component
Evidence codes: EXP inferred from experiment; IBA biological aspect of ancestor; IDA direct assay; IEA electronic annotation; ISO sequence orthology; ISS sequence or structural similarity; TAS traceable author statement

Genes annotated directly (28):
- Nsg2 (neuronal vesicle trafficking associated 2): located in, EXP PMID:28874679; IEA
- Slc11a1 (solute carrier family 11 member 1): is active in, IBA | located in, ISO
- Marchf2: located in, EXP PMID:15689499; IEA; ISO
- Rab35 (RAB35, member RAS oncogene family): is active in, IBA | located in, IDA PMID:23572513
- Ncdn (neurochondrin): located in, IDA PMID:23687301; IEA
- Traf3 (Tnf receptor-associated factor 3): is active in, IEA; ISO
- Clcn4 (Cl-/H+ antiporter 4): is active in, IBA | located in, ISS; ISO
- Acap2 (ArfGAP with coiled-coil, ankyrin repeat and PH domains 2): is active in, IBA | located in, IDA PMID:23572513; IEA
- Gimap5 (GTPase, IMAP family member 5): located in, EXP PMID:28223986; IEA
- Ehd2 (EH-domain containing 2): located in, EXP PMID:14676205; IEA
- Ehd1 (EH-domain containing 1): located in, IDA PMID:23572513
- Appl1 (adaptor protein, phosphotyrosine interacting with PH domain and leucine zipper 1): is active in, IBA | located in, ISO
- Clcn3 (Cl-/H+ antiporter 3): is active in, IBA | located in, ISS; ISO
- Micall1 (MICAL-like 1): located in, IDA PMID:23572513
- Rab7a (RAB7A, member RAS oncogene family): is active in, ISO | located in, ISS; IEA; ISO
- Acap1 (ArfGAP with coiled-coil, ankyrin repeat and PH domains 1): is active in, IBA | located in, IEA
- Rhov (ras homolog family member V): located in, EXP PMID:15664990; EXP PMID:16641371; IEA
- Anxa1 (annexin A1): located in, EXP PMID:3020049; IEA
- Slc26a9 (solute carrier family 26 member 9): is active in, IEA; ISO
- Cubn (cubilin): located in, EXP PMID:9478979; IEA
- Nsg1 (neuronal vesicle trafficking associated 1): located in, EXP PMID:18299352; EXP PMID:28874679; IEA
- Vps13a (vacuolar protein sorting 13 homolog A): is active in, IBA | located in, ISO
- Shc1 (SHC adaptor protein 1): located in, IDA PMID:17363458
- Slc30a2 (solute carrier family 30 member 2): located in, TAS; ISS; IEA; ISO
- Tsg101 (tumor susceptibility 101): located in, IDA PMID:11134028
- Slc6a4 (solute carrier family 6 member 4): located in, EXP PMID:16870614; IEA; ISO
- Wdr44 (WD repeat domain 44): is active in, IBA; ISO | located in, EXP PMID:10464283; IEA
- Slc30a4 (solute carrier family 30 member 4): located in, IDA PMID:10600821; IEA

Genes annotated directly: located in, IEA; ISO (44):
Scyl2, Vps28, Mfsd8, Tmbim1, Tpcn2, Arhgap32, Grb14, Vps25, Vps53, Usp8, Igf2r, Slc15a4, Chmp6, Steap2, Wipi1, Egfr, Ankfy1, Vps37b, Snf8, Tmem150b, Oca2, Arhgap26, Gpr61, Vps45, Ncf4,
Pmepa1, Tfrc, Vps41, Mrc1, Gpr62, Tmem151a, Cd63, Cc2d1b, Coro1c, Arhgap1, Tyrp1, Chmp4b, Steap1, Ndfip1, Fzd7, Tmem108, Arhgap10, Becn1, Snx5

Genes annotated directly: located in, IEA (28):
- Acap3 (ArfGAP with coiled-coil, ankyrin repeat and PH domains 3)
- Aqp4 (aquaporin 4)
- Cd164 (CD164 molecule)
- Cd68 (Cd68 molecule)
- Chmp4bl1 (chromatin modifying protein 4B-like 1)
- Chmp4c (charged multivesicular body protein 4C)
- Chmp5 (charged multivesicular body protein 5)
- Dtnbp1 (dystrobrevin binding protein 1)
- Ehd4 (EH-domain containing 4)
- ENSRNOG00000064148
- Golim4
- Leprot (leptin receptor overlapping transcript)
- Litafd (LITAF domain containing)
- Mcoln1 (mucolipin TRP cation channel 1)
- Mcoln2 (mucolipin TRP cation channel 2)
- Mcoln3 (mucolipin TRP cation channel 3)
- Nme4 (NME/NM23 nucleoside diphosphate kinase 4)
- Parm1 (prostate androgen-regulated mucin-like protein 1)
- Plekhf2 (pleckstrin homology and FYVE domain containing 2)
- Rab11fip3 (RAB11 family interacting protein 3)
- Rhobtb1 (Rho-related BTB domain containing 1)
- Rhobtb2 (Rho-related BTB domain containing 2)
- Slc39a4l
- Sting1 (stimulator of interferon response cGAMP interactor 1)
- Stx12 (syntaxin 12)
- Tlr3 (toll-like receptor 3)
- Tom1l1
- Vta1 (vesicle trafficking 1)

Genes annotated directly: is active in, IBA (6):
Abhd17c Slc66a2 Slc11a2 Vps13d Abhd17b Vps13c

Genes annotated directly: located in, ISS; IEA; ISO (53):
- Abca2 (ATP binding cassette subfamily A member 2)
- Abcb6 (ATP binding cassette subfamily B member 6)
- Abcc5 (ATP binding cassette subfamily C member 5)
- Abcg4 (ATP binding cassette subfamily G member 4)
- Ackr5 (atypical chemokine receptor 5)
- Arf6 (ARF GTPase 6)
- Atp6ap2 (ATPase H+ transporting accessory protein 2)
- Cd1d1 (CD1d1 molecule)
- Cptp (ceramide-1-phosphate transfer protein)
- Fcgrt (Fc gamma receptor and transporter)
- Ffar4 (free fatty acid receptor 4)
- Furin (furin (paired basic amino acid cleaving enzyme))
- Gga3 (golgi associated, gamma adaptin ear containing, ARF binding protein 3)
- Gpr135 (G protein-coupled receptor 135)
- Htr4 (5-hydroxytryptamine receptor 4)
- Itm2b
- Lamp1
- Lamp2
- Lamp5
- Litaf (lipopolysaccharide-induced TNF factor)
- Mical1 (microtubule associated monooxygenase, calponin and LIM domain containing 1)
- Ntrk2 (neurotrophic receptor tyrosine kinase 2)
- Numb (NUMB, endocytic adaptor protein)
- Pi4k2a (phosphatidylinositol 4-kinase type 2 alpha)
- Pld3 (phospholipase D family, member 3)
- Plekhm1 (pleckstrin homology and RUN domain containing M1)
- Rab10 (RAB10, member RAS oncogene family)
- Rab11a (RAB11a, member RAS oncogene family)
- Rab5a (RAB5A, member RAS oncogene family)
- Rab5al1 (Rab5a, member RAS oncogene family-like 1)
- Rab8a (RAB8A, member RAS oncogene family)
- Rab8b (RAB8B, member RAS oncogene family)
- Rabepk (Rab9 effector protein with kelch motifs)
- Ret (ret proto-oncogene)
- Rnf167 (ring finger protein 167)
- Slc15a3 (solute carrier family 15 member 3)
- Slc48a1 (solute carrier family 48 member 1)
- Slc9a6 (solute carrier family 9 member A6)
- Snx16 (sorting nexin 16)
- Sorl1 (sortilin related receptor 1)
- Sort1 (sortilin 1)
- Sphk1 (sphingosine kinase 1)
- Sppl2b (signal peptide peptidase-like 2B)
- Steap3 (STEAP3 metalloreductase)
- Tab2 (TGF-beta activated kinase 1/MAP3K7 binding protein 2)
- Tmem165 (transmembrane protein 165)
- Tmem175 (transmembrane protein 175)
- Tmem45b (transmembrane protein 45b)
- Ube2d3 (ubiquitin-conjugating enzyme E2D 3)
- Vps26a (VPS26 retromer complex component A)
- Vps29 (VPS29 retromer complex component)
- Vps52 (VPS52 subunit of GARP complex)
- Wdr91 (WD repeat domain 91)

Genes annotated directly: located in, ISO (41):
Ap1g2, Atg16l1, Atp6v0a2, Atp8a2, Cc2d1a, Chmp1b, Clec16a, Commd1, Ctsd, Dcstamp, Erbb2, Fig4, Gga1, Itch, Kif13a, Mtmr2, Myo1b, Ndfip2, Osbpl6, Pikfyve, Plin3, Rab22a, Rnf144a, RT1-DMa, Sbf2,
Slc46a2, Slc9b2, Snx17, Snx18, Snx2, Sun2, Tasl, Thsd1, Tlr8, Tom1, Treml4, Uba1, Vps35, Vps4a, Vps4b, Zdhhc1

Genes annotated directly: is active in, IBA | located in, IEA; ISO (8):
Abhd17a, Ap3d1, Dnajc13, Plekhm2, Rab15, Rab23, Rep15, Tbc1d5

Genes annotated directly: is active in, ISO (7):
Atp6ap1, Mtmr4, Ticam2, Ticam1, Tlr4, Rilp, Dctn1

Genes annotated directly: located in, ISS; IEA (5):
Dio3, Tm9sf2, Slc46a1, Laptm4b, Rhob

Genes annotated directly: located in, ISS; ISO (4):
- Pip5k1c (phosphatidylinositol-4-phosphate 5-kinase type 1 gamma)
- Rffl (ring finger and FYVE-like domain containing E3 ubiquitin protein ligase)
- Snx3 (sorting nexin 3)
- Wdr81 (WD repeat domain 81)

Genes annotated directly: is active in, IBA | located in, ISS; IEA; ISO (5):
Vac14, Snx1, Appl2, Tpcn1, Clcn5

Further genes annotated to more specific terms (266):
Abca3 Abca5 Abca7 Abcb11 Abhd6 Akap5 Anp32e Anxa2 Anxa6 Anxa8 Ap5m1 App Arc Arl8a Arl8b Atg9a Atp10b Atp11b Atp11c Atp13a2 Atp13a3 Atp13a4 Atp13a5 Atp7a Atp9a
B2m Baiap3 Bok Cd274 Cdc50a Cdip1 Cftr Chmp1a Chmp1b2 Chmp2a Chmp2b Chmp3 Chmp7 Clcn6 Clec10a Clip3 Cln3 Clvs1 Clvs2 Cmtm6 Cyb561a3 Dagla Diaph3 Dop1b Dtx3l
Dync1li1 Dysf Eea1 Ehd3 Elapor1 Entrep1 Epha4 Epha8 Ephb1 Eps15 Fcmr Gga2 Gpnmb Gpr65 Gria1 Gripap1 Hgs Hps6 Ifitm2 Ifitm3 Inpp4a Inpp5b Insr Irgm Kcnh1
Kcnk6 Kiaa0319 Kif16b Lamp3 Lamtor1 Lamtor1l1 Lamtor2 Lamtor3 Laptm4a Ldlr Ldlrad4 Leprotl1 Llgl1 LOC102549158 Lztr1 Mapkap1 Marchf1 Marchf3 Marchf8 Mitd1 Mkln1 Mmd Mmgt1 Mmgt2 Mon2
Mr1 Mreg Mvb12a Mvb12b Myo5b Myof Napepld Ndrg1 Neu3 Notch1 Npc1 Ntrk1 Ocrl Olr59 Osbpl11 Osbpl9 Pacsin2 Pdlim4 Pi4k2b Pigr Pip4p1 Pip4p2 Pla2g4b Pla2g4e Pld1
Plpp2 Pmel Pml Ppp1r21 Psen1 Psen2 Rab11b Rab11fip2 Rab11fip4 Rab11fip5 Rab12 Rab13 Rab14 Rab17 Rab21 Rab27a Rab27b Rab39a Rab44 Rab4a Rab4b Rab5b Rab5c Rabgef1 Rac1
Rap2a Rap2b Rap2c Rbsn Rcc2 Rmc1 Rnf13 RT1-B RT1-Ba RT1-Bb RT1-CE5 RT1-Da RT1-Db1 RT1-DMb RT1-Ha RT1-M3-1 Rufy1 Scamp1 Scamp2 Scamp4 Scamp5 Sh3gl1 Sh3gl3 Slc1a1 Slc26a7
Slc29a3 Slc30a10 Slc30a3 Slc31a1 Slc31a2 Slc35d3 Slc36a2 Slc38a9 Slc39a14 Slc39a4 Slc5a7 Slc9a3 Slc9a5 Slc9a7 Slc9a8 Slc9a9 Snx10 Snx13 Snx14 Snx19 Snx20 Snx27 Snx30 Snx4 Snx6
Snx7 Snx8 Sorcs2 Spaar Sppl2a Stam Stam2 Stard3 Stard3nl Steap4 Stoml1 Stx11 Stx6 Stx7 Stx8 Syndig1 Syt11 Syt5 Tecpr1 Tlr9 Tmem106b Tmem163 Tmem184a Tmem207 Tmem59
Tmem63a Tmem63b Tmem72 Tmem9 Tmem9b Tmub1 Tspan15 Ubap1 Ubap1l Ube2m Ubxn6 Uevld Vamp3 Vamp4 Vamp7 Vamp8 Vamp9 Vopp1 Vps11 Vps13b Vps16 Vps18 Vps33a Vps33b Vps36
Vps37a Vps37c Vps37d Vps39 Vti1b Washc1 Washc2c Wls Yipf1 Yipf2 Zdhhc2 Zfyve16 Zfyve27 Zfyve28 Zfyve9 Zmpste24

GO term: endosome membrane
The lipid bilayer surrounding an endosome.
Identifier: GO:0010008
Synonyms: endosomal membrane
Parent terms: is a cytoplasmic vesicle membrane; is a bounding membrane of organelle; part of endosome
Child terms with annotated genes: ESCRT I complex (12); ESCRT II complex (3); ESCRT III complex (13); cytoplasmic side of endosome membrane (7); extrinsic component of endosome membrane (3); early endosome membrane (181); late endosome membrane (165); Vps55/Vps68 complex (2); endolysosome membrane (8); recycling endosome membrane (97); postsynaptic endosome membrane (14); presynaptic endosome membrane (2)
